Organism: Danio rerio
Source: Gene Ontology annotations
Aspect: molecular function
Evidence codes: IEA electronic annotation; ISS sequence or structural similarity

Genes annotated directly (3):
- ggact.1 (gamma-glutamylamine cyclotransferase, tandem duplicate 1): enables, IEA; ISS
- ggact.2 (gamma-glutamylamine cyclotransferase, tandem duplicate 2): enables, IEA; ISS
- ggact.3 (gamma-glutamylamine cyclotransferase, tandem duplicate 3): enables, IEA; ISS

GO term: gamma-glutamylaminecyclotransferase activity
Catalysis of the reaction: epsilon-(L-gamma-glutamyl)-L-lysine = L-lysine + 5-oxo-L-proline.
Identifier: GO:0061929
Parent terms: is a amidine-lyase activity
